TG(24:1(15Z)/20:3(5Z,8Z,11Z)/20:2n6)
Homo sapiens, Harmonizome dataset HMDB Metabolites of Enzymes

Link: http://www.hmdb.ca/metabolites/HMDB52112
Set type: metabolite
Association: protein-metabolite associations by manual literature curation
Measurement: association by literature curation

Genes (34):
CPT2, APOE, LIPA, LPL, APOA4, MTTP, MOGAT3, LIPG, LIPE, LIPF, PNLIP, LIPC, CEL, MOGAT1, APOB, CPT1A, PLB1, APOC3, MGLL, PNLIPRP1, CD36, MOGAT2, DGAT1, PNPLA3, APOA1,
DGAT2, PNPLA4, SLC27A1, CETP, CPT1B, P4HB, CES1, APOA5, PNLIPRP2
